Organism: Danio rerio
Source: Alliance of Genome Resources curated wild-type expression
Aspect: zebrafish anatomy

Genes expressed here (1):
- met (MET proto-oncogene, receptor tyrosine kinase): (Hatching:Long-pec, RNA in situ) PMID:19035351

Structure: parathyroid hormone secreting cell
Identifier: ZFA:0009207
Synonyms: chief cell
Parent terms: is a peptide hormone secreting cell
